# ribosome assembly

Organism: Pseudomonas aeruginosa PAO1
Source: Gene Ontology annotations
Aspect: biological process
Evidence codes: IEA electronic annotation

The aggregation, arrangement and bonding together of the mature ribosome and of its subunits.

Genes annotated directly (3):
- PA0428 (ATP-dependent RNA helicase): involved in, IEA
- PA2840 (ATP-dependent RNA helicase): involved in, IEA
- PA3950 (ATP-dependent RNA helicase): involved in, IEA

Further genes annotated to more specific terms (10):
era, ftsJ, PA4005, PA4473, PA4746, PA4753, PA4952, rplT, rpmA, typA

Identifier: GO:0042255
Parent terms: is a membraneless organelle assembly; part of ribosome biogenesis
Child terms with annotated genes: ribosomal large subunit assembly (8); ribosomal small subunit assembly (4); cytosolic ribosome assembly (1)
